# Salla disease

Organism: Homo sapiens
Source: Orphanet rare diseases and associated genes

Associated genes (1):
- SLC17A5 (solute carrier family 17 member 5): disease-causing germline mutation(s), PMID:20301643

Identifier: ORPHA:309334
Parent terms: is a Free sialic acid storage disease
